# cornified envelope assembly

Organism: Mus musculus
Source: Gene Ontology annotations
Aspect: biological process
Evidence codes: IBA biological aspect of ancestor; IEA electronic annotation; IMP mutant phenotype; ISO sequence orthology

The aggregation, arrangement and bonding together of a set of components to form a cornified envelope.

Genes annotated directly (8):
- Casp14 (caspase 14): acts upstream of or within, IMP PMID:17515931
- Dmkn (dermokine): acts upstream of or within, IMP PMID:24794495; IMP PMID:31669414; IMP (occurs in epidermis) PMID:31669414 | involved in, IEA; IBA
- Hdac3 (histone deacetylase 3): involved in, IMP PMID:32467224
- Mafb (MAF bZIP transcription factor B): involved in, IMP (occurs in epidermis) PMID:27208706
- Psap (prosaposin): acts upstream of or within, IMP (occurs in epidermis) PMID:24872419
- Stx2 (syntaxin 2): involved in, ISO
- Stx4a (syntaxin 4A (placental)): involved in, IEA; ISO
- Ugcg (UDP-glucose ceramide glucosyltransferase): involved in, IMP PMID:23748427

Identifier: GO:1903575
Synonyms: cornified envelope formation
Parent terms: is a plasma membrane organization; is a membrane assembly
